Gene set: taf6
Organism: Homo sapiens
Source: Harmonizome dataset GeneRIF Biological Term Annotations
Set type: biological term
Association: gene-biological term associations from literature-supported statements describing functions of genes
Measurement: association by literature curation
TAF6 RNA polymerase II, TATA box binding protein (TBP)-associated factor, 80kDa. Initiation of transcription by RNA polymerase II requires the activities of more than 70 polypeptides. The protein that coordinates these activities is transcription factor IID (TFIID), which binds to the core promoter to position the polymerase properly, serves as the scaffold for assembly of the remainder of the transcription complex, and acts as a channel for regulatory signals. TFIID is composed of the TATA-binding protein (TBP) and a group of evolutionarily conserved proteins known as TBP-associated factors or TAFs. TAFs may participate in basal transcription, serve as coactivators, function in promoter recognition or modify general transcription factors (GTFs) to facilitate complex assembly and transcription initiation. This gene encodes one of the smaller subunits of TFIID that binds weakly to TBP but strongly to TAF1, the largest subunit of TFIID. Alternative splicing results in multiple transcript variants. [provided by RefSeq, Jun 2010] (NCBI Entrez Gene Database, 6878)

Genes (3):
- TAF5 (TATA-box binding protein associated factor 5)
- TAF9 (TATA-box binding protein associated factor 9)
- TAF6 (TATA-box binding protein associated factor 6)
